Organism: Gallus gallus
Source: Gene Ontology annotations
Aspect: biological process
Evidence codes: IEA electronic annotation; ISS sequence or structural similarity

Genes annotated directly (3):
- SLC51A (solute carrier family 51 subunit alpha): involved in, IEA
- ABCB1 (ATP binding cassette subfamily B member 1): involved in, IEA
- SLC9A3R1 (SLC9A3 regulator 1): involved in, IEA; ISS

GO term: bile acid secretion
The regulated release of bile acid, composed of any of a group of steroid carboxylic acids occurring in bile, by a cell or a tissue.
Identifier: GO:0032782
Parent terms: is a monocarboxylic acid transport; is a acid secretion
